microRNA set: SCOC
Species: Homo sapiens
Database: miEAA, miRTarBase mature

microRNAs (51):
hsa-miR-616-5p, hsa-miR-374a-5p, hsa-miR-4282, hsa-miR-26a-1-3p, hsa-miR-335-3p, hsa-miR-6880-5p, hsa-miR-424-5p, hsa-miR-656-3p, hsa-miR-670-3p, hsa-miR-5703, hsa-miR-587, hsa-miR-4694-3p, hsa-miR-371b-5p, hsa-miR-153-5p, hsa-miR-4516, hsa-miR-381-3p, hsa-miR-4647, hsa-miR-7114-5p, hsa-miR-4434, hsa-miR-8071, hsa-miR-4698, hsa-miR-5692a, hsa-miR-3681-5p, hsa-miR-5582-5p, hsa-miR-1253,
hsa-miR-8063, hsa-miR-4727-3p, hsa-miR-4753-3p, hsa-miR-4426, hsa-miR-4460, hsa-miR-130b-5p, hsa-miR-6841-5p, hsa-miR-627-3p, hsa-miR-134-3p, hsa-miR-5197-3p, hsa-miR-4520-3p, hsa-miR-4662b, hsa-miR-377-3p, hsa-miR-26a-2-3p, hsa-miR-373-5p, hsa-miR-138-2-3p, hsa-miR-4531, hsa-miR-4662a-3p, hsa-miR-3165, hsa-miR-1238-3p, hsa-miR-4704-5p, hsa-miR-4778-5p, hsa-miR-3138, hsa-miR-1279, hsa-miR-5007-3p,
hsa-miR-6849-5p
